Organism: Caenorhabditis elegans
Source: Alliance of Genome Resources curated wild-type expression

Genes expressed here (4):
- fozi-1 (Formin-homology and zinc finger domains protein 1): (Nematoda Life Stage, immunohistochemistry) PMID:17138663
- let-381 (Forkhead box protein F): (Nematoda Life Stage, immunohistochemistry) PMID:20335356
- lin-12 (lin-12/Notch intracellular domain): (Nematoda Life Stage, in situ reporter) PMID:8647389
- pnc-1 (nicotinamidase): (Nematoda Life Stage, in situ reporter) PMID:24753121

Structure: ccDL
Postembryonic coelomocyte in hermaphrodite
Identifier: WBbt:0004564
Parent terms: is a coelomocyte; is a hermaphrodite-specific anatomical entity
